# KIAA0391

Organism: Homo sapiens
Source: miEAA, NPInter mature

microRNAs (9):
hsa-miR-335-3p hsa-miR-1324 hsa-miR-21-3p hsa-miR-365a-3p hsa-miR-18b-3p hsa-miR-495-3p hsa-miR-1226-3p hsa-miR-2114-3p hsa-miR-4267
